Lepus europaeus: curated Gene Ontology annotations
Source: UniProt-GOA
Evidence codes: ISS sequence or structural similarity

extracellular region (cellular component, GO:0005576)
- IAPP (Islet amyloid polypeptide): located in, ISS

mitochondrial inner membrane (cellular component, GO:0005743)
- MT-ND4L (NADH-ubiquinone oxidoreductase chain 4L): located in, ISS
- MT-CYB (Cytochrome b): located in, ISS

respiratory chain complex I (cellular component, GO:0045271)
- MT-ND4L: part of, ISS

amylin receptor signaling pathway (biological process, GO:0097647)
- IAPP: involved in, ISS

NADH dehydrogenase (ubiquinone) activity (molecular function, GO:0008137)
- MT-ND4L: enables, ISS

hormone activity (molecular function, GO:0005179)
- IAPP: enables, ISS

receptor ligand activity (molecular function, GO:0048018)
- IAPP: enables, ISS
